# cysteinyl-tRNA aminoacylation

Organism: Candida albicans SC5314
Source: Gene Ontology annotations
Aspect: biological process
Evidence codes: IBA biological aspect of ancestor

The process of coupling L-cysteine to cysteinyl-tRNA, catalyzed by cysteinyl-tRNA synthetase. A cysteinyl-tRNA synthetase is a class-I synthetase. The activated amino acid is transferred to the 2'-OH group of a cysteine-accepting tRNA. The 2'-O-aminoacyl-tRNA will ultimately migrate to the 3' position via transesterification.

Genes annotated directly (1):
- CAALFM_C113030CA (cysteine--tRNA ligase): involved in, IBA

Identifier: GO:0006423
Parent terms: is a tRNA aminoacylation for protein translation
